Organism: Homo sapiens
Source: ChEA3 tissue library, circulatory
Content: genes co-expressed with the factor in samples of this tissue

Co-expressed genes (300):
FAM227B MAGEA10 SPATA1 ARL11 DAND5 CNGB1 ZNF253 ZNF571 ALOX15 DNAH3 CPLX4 KCNC2 PLEKHD1 VAV1 KCTD19 CFAP97D1 MS4A2 RP11-473P24.2 AC110615.1 NRG4 AGXT HSH2D LINS1 ZKSCAN3 ZNF345
ZNF430 NEK5 SLC9A4 TMEM145 RP3-499B10.3 ZNF836 MYT1L MLANA AP4S1 DZANK1 TRPM8 AC074141.3 CDH12 NFAM1 RP11-123C21.2 RP11-177B4.1 LIN28A SPATA21 MTPAP ZNF542P SAR1B TMEM213 AARD TSLIG2 TTC33
CATSPER2P1 MRPS17P1 HERC2P8 GTF2IRD2P1 HERC2P5 PRSS27 FOXL2NB PRORY FAM161A NRDE2 RP11-147I3.1 METTL4 FAM153CP COX11 FRG2 QTMAN LIX1 RHD ZNF669 DPYSL5 LEPROTL1 NYAP2 ZNF169 PIPOX TSPAN10
TBC1D27P SLC18B1 RP11-586D19.1 KCNRG ANKDD1A DCX DYDC1 FAM221B ZNF101 ZNF716 ABCC13 KRTAP9-6 FMO1 RP11-153I24.5 TRNT1 KCNJ11 FAM3B PBOV1 FCRL2 ZC2HC1A DMC1 RP11-809N15.3 CYP2B6 DGKB SMIM31
FABP7 CDH7 MYL10 ZNF230 SKAP1 OPRD1 CABP4 ARK2N AC105339.1 CHN2 RP11-52B19.10 TMEM71 RD3 GOLGA6L7 CCDC144CP CEP83 HSD17B11 CFAP74 VWA5B1 ZNF620 HMGB1P19 SRARP IYD CTD-3105H18.18 GDF9
FMO9P SYCP2 CLUHP3 H3P36 PLEKHH1 TRAJ50 TTC16 CA6 GS1-124K5.2 YIPF6 SLC15A1 SDK2 CH17-60O17.11 IGHVII-44-2D RP13-444K19.1 ZNF595 SLC22A11 NDE1P2 ZNF721 EMC3-AS1 MTM1 RNF138 PLA2G4B GBP6 BCL11B
NCF1 RP11-741G21.1 ADGRF1 SEC14L5 CRLF2 RPS15AP1 PRDX1P1 TEX14 PLA2G2C RGR TRAJ32 ALOX12P2 CEACAM4 AC008565.1 CSNK2A3 MPP7 ZNF793 FTLP10 GVQW1 PNLIPP1 DRAM2 FUT9 CTXND1 SLC5A5 MARK2P4
NLRP11 MTND2P12 RPL39P28 C16orf54 DGKE AC005154.7 CD226 KLRC1 RP11-820K3.3 DUSP28 AC012454.4 SLC18A2 SLA2 HYCC2 CHGB RASSF6 RPL37P6 TMEM191C AC136289.1 CLNK AC093698.1 KRT42P BNIP3P37 RPS19P1 PRDM7
RPL21P122 HYPK ANKRD45 RASAL1 FCF1P7 LGALS14 MTCO3P21 A1CF COL24A1 TMEM266 ANXA13 PDE6B ATP1A4 INAVA RP3-417G15.1 ZNF766 RPL34P27 ZNF649 LAMTOR3P2 AC007679.4 FFAR1 RAET1E SPIB RPL9P3 RNF157
ZNF530 CTD-2026D20.3 RPS19P3 CYCSP23 LMNTD1 TCF23 AL354828.1 ABHD17B RP11-15P13.1 HMGB3P18 PPP2R5C RP11-483G21.3 RP11-3K24.2 GREB1 DEPDC4 RFFL FHDC1 BBIP1 KIF6 F5 H2BC2P RNF223 MRPS18CP4 SMIM11P1 DNAAF1
BRWD3 MAS1 SNTN RP11-164O23.5 MTND4P7 TRAV5 PMCHL2 RPL31P9 ZYG11A HMGN2P34 RP11-622A1.1 CYP1A2 RP11-791G16.5 AC004920.2 CTC-281F24.3 PIGB RP11-158I9.1 NUCLEOLINP1 ELOCP33 CYCSP44 CYP4F8 AGGF1P6 RPL35P4 BNIPL ING3
RP11-331H13.1 OR10AA1P TDRD6 SVOP FADS2B FAT2 GRM7 RPL37P10 RP11-704M14.2 TAS2R4 CTD-2509G16.1 PTP4A1P5 RP11-618I10.3 COLEC11 TLR10 SUGT1P2 RUNDC3A TNFRSF17 SIGLEC11 RP6-22P16.1 RP11-102M11.1 BNIP3P17 DPPA5P1 CLPS SYTL3

Transcription factor: ZNF85 (zinc finger protein 85)
